# Acute hepatitis C

Organism: Homo sapiens
Source: DisGeNET, all sources
Class: Disease or Syndrome

Score 0.1 to 0.3 (1):
- IFNL3 (interferon lambda 3)

Score below 0.1, mostly text-mined (7):
GPT IFNG CXCL10 HLA-A USP18 CD274 IFNL1

UMLS: C0400914
